Set: zinc ion transport
Species: Homo sapiens
Database: Harmonizome dataset GO Biological Process Annotations 2015
Description: The directed movement of zinc (Zn) ions into, out of or within a cell, or between cells, by means of some agent such as a transporter or pore. (Gene Ontology, GO_0006829)
Link: http://amigo.geneontology.org/amigo/term/GO:0006829
Set type: biological process

Genes (25):
- MT3 (metallothionein 3)
- SLC30A1 (solute carrier family 30 member 1)
- SLC30A10 (solute carrier family 30 member 10)
- SLC30A2 (solute carrier family 30 member 2)
- SLC30A3 (solute carrier family 30 member 3)
- SLC30A4 (solute carrier family 30 member 4)
- SLC30A5 (solute carrier family 30 member 5)
- SLC30A6 (solute carrier family 30 member 6)
- SLC30A7 (solute carrier family 30 member 7)
- SLC30A8 (solute carrier family 30 member 8)
- SLC30A9 (solute carrier family 30 member 9)
- SLC39A1 (solute carrier family 39 member 1)
- SLC39A10 (solute carrier family 39 member 10)
- SLC39A11 (solute carrier family 39 member 11)
- SLC39A12 (solute carrier family 39 member 12)
- SLC39A13 (solute carrier family 39 member 13)
- SLC39A14 (solute carrier family 39 member 14)
- SLC39A2 (solute carrier family 39 member 2)
- SLC39A3 (solute carrier family 39 member 3)
- SLC39A4 (solute carrier family 39 member 4)
- SLC39A5 (solute carrier family 39 member 5)
- SLC39A6 (solute carrier family 39 member 6)
- SLC39A7 (solute carrier family 39 member 7)
- SLC39A8 (solute carrier family 39 member 8)
- SLC39A9 (solute carrier family 39 member 9)
